regulation of cell cycle (GO:0051726)
Caenorhabditis elegans, WormEnrichr library GO Biological Process GeneRIF

Set type: genes linked to the term through PubMed papers that mention both

Genes (23):
- acn-1 (Inactive angiotensin-converting enzyme-related protein)
- bub-3 (Mitotic checkpoint protein bub-3)
- capg-1 (Condensin complex subunit capg-1)
- cdc-42 (Cell division control protein 42 homolog)
- cul-2 (Cullin-2)
- daf-16 (Forkhead box protein O)
- dpl-1 (Transcription factor dpl-1)
- fzr-1 (Fizzy-related protein homolog)
- fzy-1 (WD repeat-containing protein fzy-1)
- gsk-3 (Glycogen synthase kinase-3)
- let-7 (ncRNA)
- let-99 (Protein let-99)
- lin-41 (Protein lin-41)
- oma-1 (CCCH-type zinc finger protein oma-1)
- oma-2 (CCCH-type zinc finger protein oma-2)
- par-3 (PDZ domain-containing protein;Partitioning defective protein 3)
- san-1 (BUB1 N-terminal domain-containing protein)
- sas-5 (Spindle assembly abnormal protein 5)
- scc-3 (Cohesin subunit scc-3)
- set-2 (Histone-lysine N-methyltransferase set-2)
- ubxn-3 (UBX domain-containing protein 3)
- wapl-1 (WAPL domain-containing protein;Wings apart-like protein homolog 1)
- wrn-1 (ATP-dependent helicase wrn-1)
